Transcription factor: NEUROD1 (neuronal differentiation 1)
Species: Homo sapiens
Database: ChEA3 tissue library, muscle
Content: genes co-expressed with the factor in samples of this tissue

Co-expressed genes (300):
RPSAP48 NEUROD2 RP5-928E24.4 LRRC69 TMBIM4 ARMCX7P HSPE1P4 AC079922.2 CAPN12 PRRG3 RP11-34P1.2 SEC61G RP11-175B9.3 CMB9-22P13.1 GTF2A2 DAPL1 ZNG1E OR7E28P RP11-613M5.2 RP11-492M23.2 RPL21P119 C1orf174 GPM6A NPM1P40 RBX1
RPL34 DYNLT2B RP11-157G21.2 CTB-63M22.1 KRTCAP2 RP11-452N17.1 RPS28P7 CTD-2510F5.6 FGF23 MRPL47 RP11-572P18.1 MED19 HS3ST1 GTF2H5 RP11-461G12.2 RPL35P5 RPL6P27 RP11-466H18.1 RPL31 RPL3P4 RIT1 RPS3AP47 C2orf76 ALG5 LSM5
TRMT112 DCTN6 RPS23P8 NTAN1P2 CTD-2287O16.1 RP11-134F2.7 LRRC75A SLC60A2P1 SLIRP NACA3P PAQR8 MRPS21 COX7A2 PET100 RP11-563H6.1 PPIL3 RPS19 RP11-390K5.1 RP11-692N5.2 MRPS23 RP3-423B22.5 ROMO1 TMA7 NDUFC2-KCTD14 LSM8
SEM1 RP11-112J1.1 CRIPT RPS15A RPP21 RP11-354K4.1 SCYL3 COMMD6 SS18L2 RPL21P10 RPL37P6 RP11-543P15.1 RPLP1 SPATA4 RPS14 CKLF RPL21P131 EEF1E1 RPL18AP3 RPL34P27 RP11-203F10.6 SPATA17 EXOSC1 RP5-859M6.1 RP11-267J23.1
RP11-25I15.1 RPL34P31 PSMC1P5 FTLP3 RP11-30K9.1 BMPR1B RPL7P24 RP11-389O22.4 CTD-3236F5.1 TSLIG1 RP11-244J10.1 RP4-612B18.1 AC006445.7 RP11-570G20.1 HSPE1P3 ZNF688 RPL21P126 RP11-77G22.2 AC006386.1 AC012005.1 RP11-346C16.4 LSM3 CTB-1048E9.7 RPLP1P11 RPL26P19
ENY2 IFT22 RP1-228H13.1 RP11-151F5.2 RPL23AP38 RPL34P34 RPL18AP16 RPL21P18 SRP19 RPS18P12 RPL21P122 RP3-406A7.3 RP11-289K10.1 RP11-314A20.1 RPL12P15 RP1-102E24.1 RP11-466F5.9 TOMM6 AC092155.1 AC093142.2 AC005480.1 FTLP2 RPL36AL RPL34P18 RPL21P4
RPL3P8 RP11-169K16.8 RPL21P33 DNAJC25-GNG10 RP1-181J22.1 RPL7P16 VCF2 MRPS36P1 RPL36AP40 RP11-416H1.1 RPS27P23 TRAPPC2B RP11-466F5.3 RPL35AP33 DCD RP11-624L12.1 NOP10 RP11-9D8.1 RPS12 RP11-247I13.3 RP11-235D19.2 RPL21P120 RPS12P26 RPL34P6 RP11-546B8.5
RP11-296O14.1 RP11-118F2.2 RP11-216N21.2 DGUOK CTC-232P5.4 RP11-214O14.1 RPS19P3 RPL5P8 EFCAB10 FAM133DP RPS18P6 RPL7P44 RPL35P9 BLOC1S3 RPL35P4 RPL31P7 RPL26L1 RPL12P12 TMEM258 RP11-471B18.1 RNF181 RP11-405L18.4 NACA2 MED31 CTC-209L16.1
RPL31P11 RP11-496H15.2 RPL12P17 RPL34P1 RP11-383G10.3 RP3-393E18.1 RP1-40G4P.1 AC096649.1 RP11-133K1.1 RP11-7F17.1 RP11-112N23.1 ARHGEF26 RPL21P116 RPL21P7 RP4-612B15.2 RPS15AP11 AP000797.1 RP11-120J4.1 HINT1 LIPH RP11-458F8.3 AC002075.4 RPL12P1 CFDP1 CTB-88F18.3
RPL3P7 RPS18P13 AC111155.1 KCNJ3 RPS4XP22 RP4-800G7.1 TMEM60 AC017080.1 POLR2K RP13-235E23.1 RPL21P104 RP11-560I19.2 RP1-249H1.3 RP11-16F15.2 B3GAT2 RP11-330L19.2 SMIM7 RPS13 CTD-3035D6.1 RP11-48B14.1 RPL26P37 RP3-476K8.4 AC016739.2 RPL31P3 RP11-347C18.1
RP1-182O16.1 RP11-26H16.1 RP11-555K12.1 DNAJC19P9 CTD-2061E19.1 MRPL57 PIERCE2 RP11-20O24.1 RPL3P3 FRG1 RP11-445N18.3 RPL7P9 AC017079.4 RPL17P51 RP11-106M7.4 RP11-120B7.1 AC004453.8 RPL15P2 RP11-85G20.2 IFT25 RPL9P2 SC22CB-1E7.1 SNRPD1 RP11-336N8.3 RP11-587D21.1
RP13-585F24.1 RP11-234A1.1 RPL12P10 COX6B1P4 RP11-10G12.1 RP11-302B13.1 DYNLT1 RPS3AP49 TECRP1 RPL21P11 RP11-220D10.1 RP11-94D20.1 SNRPFP1 RP11-400K9.1 RP11-134K1.2 RPL17P22 AC009474.2 RPL7P12 RP11-179H18.5 RPL3P1 RPL21P111 RPL41 UBL5 AC009414.1 EEF1A1P41
